# regulation of cell communication

Organism: Homo sapiens
Source: Gene Ontology annotations
Aspect: biological process
Further genes annotated only to more specific terms: 3520
Evidence codes: IEA electronic annotation

Any process that modulates the frequency, rate or extent of cell communication. Cell communication is the process that mediates interactions between a cell and its surroundings. Encompasses interactions such as signaling or attachment between one cell and another cell, between a cell and an extracellular matrix, or between a cell and any other aspect of its environment.

Genes annotated directly: involved in, IEA (12):
- DDO (D-aspartate oxidase)
- FMR1 (fragile X messenger ribonucleoprotein 1)
- GSG1L (GSG1 like)
- ITSN1 (intersectin 1)
- LIF (LIF interleukin 6 family cytokine)
- MADD (MAP kinase activating death domain)
- NEDD4 (NEDD4 E3 ubiquitin protein ligase)
- NEURL1 (neuralized E3 ubiquitin protein ligase 1)
- NRG1 (neuregulin 1)
- OSM (oncostatin M)
- PLK3 (polo like kinase 3)
- RPTOR (regulatory associated protein of MTOR complex 1)

Identifier: GO:0010646
Parent terms: is a regulation of cellular process
Regulates: regulates cell communication
Child terms with annotated genes: regulation of signal transduction (3081); regulation of cell communication by chemical coupling (1); positive regulation of cell communication (1770); negative regulation of cell communication (1477); regulation of cell communication by electrical coupling (16); regulation of hormone secretion (243); regulation of transmission of nerve impulse (20); regulation of Wnt protein secretion (5); regulation of AV node cell action potential (4); regulation of Purkinje myocyte action potential (1); regulation of SA node cell action potential (6); regulation of trans-synaptic signaling (491)
